Organism: Mus musculus (genes given as human orthologs)
Source: Harmonizome dataset WikiPathways Pathways
Set type: pathway

Genes (13):
ARC, CRH, CRHR1, FOS, GRIN2D, HTR1A, HTR2A, HTR2C, NLGN1, PLCD4, PLEK, PPP3CA, PRKCB

Gene list: Serotonin and anxiety-related events(Mus musculus)
Link: http://www.wikipathways.org/instance/WP2140_r78420
